STOX2
Homo sapiens, miEAA, NPInter mature

microRNAs (44):
- hsa-miR-323a-3p
- hsa-miR-568
- hsa-miR-410-3p
- hsa-miR-339-3p
- hsa-miR-125b-1-3p
- hsa-miR-605-5p
- hsa-miR-576-3p
- hsa-miR-124-3p
- hsa-miR-4324
- hsa-miR-143-3p
- hsa-miR-3162-5p
- hsa-miR-3143
- hsa-miR-548d-3p
- hsa-miR-2115-3p
- hsa-miR-125a-3p
- hsa-miR-802
- hsa-miR-551b-3p
- hsa-miR-627-5p
- hsa-miR-377-3p
- hsa-miR-1237-3p
- hsa-miR-7-1-3p
- hsa-miR-607
- hsa-miR-6088
- hsa-miR-3167
- hsa-miR-543
- hsa-miR-19a-3p
- hsa-miR-655-3p
- hsa-miR-19b-1-5p
- hsa-miR-545-3p
- hsa-miR-4319
- hsa-miR-1321
- hsa-miR-186-3p
- hsa-miR-888-3p
- hsa-miR-214-3p
- hsa-miR-3126-3p
- hsa-miR-135a-3p
- hsa-miR-144-3p
- hsa-miR-149-3p
- hsa-miR-4770
- hsa-miR-548c-3p
- hsa-miR-944
- hsa-miR-365a-3p
- hsa-miR-150-3p
- hsa-miR-499a-3p
